PMC10206047-Table1.XLSX-Sheet1-BLK BLK
Homo sapiens, Enrichr library Rummagene kinases

Study: PMC10206047
Set type: gene sets mined from supplementary tables of open-access papers
Resource: https://rummagene.com/

Genes (26):
- AHCYL2 (adenosylhomocysteinase like 2)
- BCL6 (BCL6 transcription repressor)
- FCRL2 (Fc receptor like 2)
- RPL37A (ribosomal protein L37a)
- CCL3L3 (C-C motif chemokine ligand 3 like 3)
- ALDH3A2 (aldehyde dehydrogenase 3 family member A2)
- CCL3L1 (C-C motif chemokine ligand 3 like 1)
- CTSG (cathepsin G)
- FOXP3 (forkhead box P3)
- CCL15 (C-C motif chemokine ligand 15)
- CCL20 (C-C motif chemokine ligand 20)
- CDH2 (cadherin 2)
- CD1D (CD1d molecule)
- CD86 (CD86 molecule)
- HIGD1A (HIG1 hypoxia inducible domain family member 1A)
- FCRL1 (Fc receptor like 1)
- CNPY3 (canopy FGF signaling regulator 3)
- CCL23 (C-C motif chemokine ligand 23)
- RPL37AP8 (ribosomal protein L37a pseudogene 8)
- CCL18 (C-C motif chemokine ligand 18)
- FOSB (FosB proto-oncogene, AP-1 transcription factor subunit)
- CDHR1 (cadherin related family member 1)
- CCT6B (chaperonin containing TCP1 subunit 6B)
- CCL3 (C-C motif chemokine ligand 3)
- DLC1 (DLC1 Rho GTPase activating protein)
- C2CD4B (C2 calcium dependent domain containing 4B)
